Organism: Xenopus laevis
Source: Alliance of Genome Resources disease annotations
Evidence codes: IEA electronic annotation

Associated genes (2):
- plcd1.L (phospholipase C delta 1 L homeolog): implicated via orthology, IEA based on PLCD1 (Hsa)
- plcd1.S (phospholipase C delta 1 S homeolog): implicated via orthology, IEA based on PLCD1 (Hsa)

Disease: nonsyndromic congenital nail disorder 3
A nonsyndromic congenital nail disorder that is characterized by white discoloration of the nails.
Identifier: DOID:0080081
Synonyms: LEUKONYCHIA TOTALIS AND/OR PARTIALIS; NDNC3; PLCD1-RELATED CONDITION
Parent terms: is a autosomal dominant disease; is a autosomal recessive disease; is a nonsyndromic congenital nail disorder; is a Leukonychia Totalis
